microRNA set: GO0008015 blood circulation
Species: Homo sapiens
Database: miEAA, miRWalk GO mature

microRNAs (44):
- hsa-let-7b-5p
- hsa-miR-1-3p
- hsa-miR-103a-3p
- hsa-miR-10a-5p
- hsa-miR-124-3p
- hsa-miR-125b-5p
- hsa-miR-126-3p
- hsa-miR-126-5p
- hsa-miR-130a-3p
- hsa-miR-133a-3p
- hsa-miR-133b
- hsa-miR-145-5p
- hsa-miR-146a-5p
- hsa-miR-148b-3p
- hsa-miR-155-5p
- hsa-miR-16-5p
- hsa-miR-17-3p
- hsa-miR-186-5p
- hsa-miR-192-5p
- hsa-miR-197-3p
- hsa-miR-21-5p
- hsa-miR-221-3p
- hsa-miR-23a-3p
- hsa-miR-23b-3p
- hsa-miR-26a-5p
- hsa-miR-26b-5p
- hsa-miR-301a-3p
- hsa-miR-31-5p
- hsa-miR-320a-3p
- hsa-miR-320b
- hsa-miR-335-5p
- hsa-miR-342-3p
- hsa-miR-34a-5p
- hsa-miR-361-3p
- hsa-miR-378a-3p
- hsa-miR-423-3p
- hsa-miR-423-5p
- hsa-miR-484
- hsa-miR-615-3p
- hsa-miR-7-5p
- hsa-miR-744-5p
- hsa-miR-877-3p
- hsa-miR-92a-3p
- hsa-miR-98-5p
